PICROTIN
Homo sapiens, Probes & Drugs

Targets (4):
- GLRA2 (glycine receptor alpha 2): blocker
- GLRA3 (glycine receptor alpha 3): blocker
- GLRB (glycine receptor beta): blocker
- GLRA1 (glycine receptor alpha 1): blocker
